Organism: Homo sapiens
Source: Enrichr library Virus-Host PPI P-HIPSTer 2020
Set type: human proteins that interact, or are predicted to interact, with a virus or viral protein
Resource: http://phipster.org/

Genes (37):
HSPA5, NPM1, VCAM1, FBXO11, SNRPE, FASLG, CTNNB1, STAT3, ENAH, FN1, BAG3, ARHGEF4, ARHGEF11, CD8A, TRIM28, EVL, TARS1, WASF1, BRCA1, MSN, MEX3C, EZR, SRC, GRB2, HSP90AA1,
EGFR, FMNL1, DAAM1, PDE4D, VARS1, PFAS, DIAPH1, SRPK2, YLPM1, ELAVL1, STAT1, APP

Gene list: Norovirus Hu/GII.4/HS288/2012/USA protein p48 (gene: POL)
